Organism: Homo sapiens
Source: Enrichr library Enrichr Users Contributed Lists 2020
Set type: gene lists contributed by users
Resource: https://maayanlab.cloud/Enrichr

Up-regulated or higher (363):
EMILIN3, TMEM38A, AMBN, RERG, FSD2, UPK1B, MYPN, CLDN2, TMC3, LMX1A, COL13A1, LGALS7B, EEF1A2, NGEF, GIGYF2, HSPB6, NOS2, TMEM233, SMPX, CACNA2D1, KLHL41, NEU2, PDLIM3, AKNAD1, CKMT2,
UCP3, RENBP, MFN2, CRISPLD1, ENO3, TCAP, MYOM2, STAC3, SH3BGR, TRPM5, KBTBD13, COX7A1, XIRP2, MRGPRD, ENO1, CHRNG, SEMA3F, TRIM7, NRXN1, PLEKHA6, GJB6, AMOTL1, CASQ1, PTCH2, LHFPL1,
RBM24, KCNE4, TCF24, CAMK2B, EPS8, RILPL1, AQP2, BEND5, TPM1, DPF1, GMPR, MAPK10, GADL1, KBTBD12, ECHDC2, TSGA13, CRMP1, HSPB3, LGALS7, FRMPD4, MYH4, FXR1, EGF, HHATL, MYOM3,
ART3, SBK2, USP13, MYBPC2, XPNPEP2, PLCD4, SEMA5B, WNT5A, CMYA5, ART5, OTOG, TFDP2, LRRC30, KRT15, ACBD4, P4HA3, CPZ, HHIP, KERA, NRAP, CKM, CLCN1, CAPN3, SMYD1, MYBPH,
SLC47A2, HACD1, ADAMTSL2, TENM1, SYNPO2L, TSPAN8, SLCO5A1, CHGA, COX6A2, SLC6A19, CACNB1, SULF1, TACC2, HSPB7, NMRK2, MYBPC1, MYOZ3, XIRP1, FANCB, PHKG1, KCNJ8, NUP62CL, MSTN, CACNG6, ALPK3,
CDNF, REEP1, ABRA, SNTG1, DHRS7C, GJB2, ANKRD1, PVALB, ITGB6, SFTPB, LRRC36, MYADML2, ATP2A1, CHRNE, IP6K3, SLC29A1, MYLK2, UNC45B, MPP3, TMEM182, KCNA7, MYH8, SERINC2, IGFN1, TIPARP,
PGAM2, SLC25A3, BET1L, ATP6V0A4, TTLL5, DCAF11, PCDHA11, JOSD2, UBE2D3, MYO18B, HAPLN1, SGCG, COL19A1, AQP4, KLHL31, ALDOA, MYOD1, KY, CNKSR1, JPH2, VWA3B, ANKRD23, SRL, PTPN5, FYN,
PTGES3L, CAMK2A, PRLR, CACNG1, B3GNT9, LDB2, SYT13, JPH1, DCX, ASPN, MYH1, LTBP2, METTL21C, TMOD4, PRND, RBFOX1, ASB9, MRLN, ACSL6, MYOZ1, GALNT5, ALDH3A1, LRRC61, PGM2, MAD1L1,
RPL3L, TRDN, CPT1B, NT5C3B, PPP1R27, COBL, KLHL23, STC1, AAMDC, ASTN1, RAPGEF4, CYP2S1, PACSIN3, PPP2R3A, SORBS2, MLF1, RTN2, SCN4B, SLC6A11, AGTR2, CORIN, ANO5, PRKAA2, PKHD1, SLC9A2,
TMTC4, YIPF7, NDRG2, TUB, FER1L4, MEST, TNMD, SLIT3, NCALD, APOC1, LMX1B, GNAS, LBX1, CHRM2, POU2F2, TRPM7, TPM2, PEAR1, TXNDC9, MYL4, ITGB1BP2, PLET1, SCP2, ASB5, FANCC,
ASB11, KLHL40, CACNA1S, PKM, SLC50A1, KCNJ11, TXLNB, KRT18, SCN4A, TSPAN11, TNNT2, MSS51, TNNT3, TTN, MYL1, PYGM, PPP1R3A, QDPR, ACTA1, JSRP1, VAMP4, LDB3, OBSCN, TNNC2, TARDBP,
DAPK2, CHRNA1, ACTN3, ANK1, MB, NEB, FABP3, PFKM, MYOM1, KLF14, LTBP1, COL6A6, ANKDD1B, CHD2, RYR1, DES, TIPE3, CHRND, MARCO, PYCR1, ARPP21, MYLK4, PDE4DIP, ART1, BRCC3,
DGKK, PDLIM5, HTRA2, TRIM63, DLK1, ESRRG, MEF2C, MMP11, ALPK2, FBXO40, APOBEC2, SACK1B, HDAC5, SGCA, POPDC1, ACHE, ADPRHL1, BRINP3, ATCAY, ASB12, MAPKAPK5, GPRC5C, POPDC3, CAP2, TCEAL7,
KCNG4, SYPL2, TNNI2, HRC, MSC, PRKAG3, SNCAIP, LRRC2, FBXL5, PALLD, MYF6, TTC3, TNNT1, MPV17L, ASPH, LRRFIP1, PHLDB3, ACTC1, CLCN3, TRIM54, SLC47A1, KLHL33, TFR2, NEK8, CPA2,
TRIM55, FAM163B, TUBA4A, AGL, SLC8A3, LRTM1, PNKD, MYH3, FITM1, PLA2G4E, FMO1, ASB14, KRT8

Gene set: WT bridge versus WT distal
